GO term: CAAX-protein geranylgeranyltransferase complex
Species: Candida tropicalis MYA-3404
Database: Gene Ontology annotations
Description: A heterodimeric enzyme, composed of an alpha and a beta subunit. Participates in the post-translational C-terminal modification of several small GTPases, allowing their targeting to the membrane.
Identifier: GO:0005953
Parent terms: is a intracellular protein-containing complex; is a transferase complex
Aspect: cellular component
Evidence codes: IEA electronic annotation

Genes annotated directly (1):
- CDC43 (protein geranylgeranyltransferase type I subunit): part of, IEA
